Highly expressed in Hepatocyte derived
Rattus norvegicus, miEAA, Cellular miRNAome Highly expressed mature

microRNAs (11):
- rno-let-7c-5p
- rno-let-7f-5p
- rno-let-7g-5p
- rno-miR-122-5p
- rno-miR-127-3p
- rno-miR-148a-3p
- rno-miR-192-5p
- rno-miR-194-5p
- rno-miR-21-5p
- rno-miR-27a-3p
- rno-miR-30d-5p
